fumaric aciduria pathway
Homo sapiens, Rat Genome Database Pathway Ontology annotations

A severe autosomal recessive metabolic disorder resulting from defects in the fumarate hydratase enzyme and manifesting in early-onset hypotonia, psychomotor and brain abnormalities.

Identifier: PW:0002098
Synonyms: fumaric aciduria disease pathway
Parent terms: is a inborn error of metabolism pathway; is a muscle hypotonia disorder pathway
Evidence codes: EXP inferred from experiment

Genes annotated directly: EXP from SMPDB (21):
DLST, OGDH, PDHA1, ACO2, DLD, IDH3A, MDH2, SDHD, CS, SDHB, DLAT, FH, SUCLG1, SDHA, MPC1, PDHB, SDHC, SUCLG2, IDH3B, IDH3G, PC
